# neuromuscular junction development (GO:0007528)

Organism: Homo sapiens
Source: miEAA, GO Annotations indirect mature

microRNAs (254):
hsa-let-7b-5p, hsa-miR-103a-3p, hsa-miR-10a-5p, hsa-miR-10b-5p, hsa-miR-122-5p, hsa-miR-1224-3p, hsa-miR-1225-3p, hsa-miR-1233-3p, hsa-miR-124-3p, hsa-miR-125a-3p, hsa-miR-125b-2-3p, hsa-miR-1260a, hsa-miR-1260b, hsa-miR-1267, hsa-miR-1273h-5p, hsa-miR-128-3p, hsa-miR-1288-5p, hsa-miR-1289, hsa-miR-1296-5p, hsa-miR-1324, hsa-miR-1343-5p, hsa-miR-136-5p, hsa-miR-143-5p, hsa-miR-1468-3p, hsa-miR-146b-3p,
hsa-miR-1470, hsa-miR-147a, hsa-miR-149-3p, hsa-miR-151a-3p, hsa-miR-152-5p, hsa-miR-155-5p, hsa-miR-16-5p, hsa-miR-182-3p, hsa-miR-183-5p, hsa-miR-186-3p, hsa-miR-186-5p, hsa-miR-18a-3p, hsa-miR-1908-5p, hsa-miR-196a-3p, hsa-miR-196b-5p, hsa-miR-197-3p, hsa-miR-19a-5p, hsa-miR-19b-1-5p, hsa-miR-19b-2-5p, hsa-miR-203b-3p, hsa-miR-205-5p, hsa-miR-2052, hsa-miR-208a-3p, hsa-miR-208b-3p, hsa-miR-20b-3p,
hsa-miR-2110, hsa-miR-212-5p, hsa-miR-216b-3p, hsa-miR-218-2-3p, hsa-miR-218-5p, hsa-miR-221-3p, hsa-miR-25-3p, hsa-miR-26b-5p, hsa-miR-30b-3p, hsa-miR-30c-1-3p, hsa-miR-30c-2-3p, hsa-miR-30c-5p, hsa-miR-3122, hsa-miR-3135b, hsa-miR-3137, hsa-miR-3141, hsa-miR-3150a-3p, hsa-miR-3173-5p, hsa-miR-3175, hsa-miR-3197, hsa-miR-3198, hsa-miR-3202, hsa-miR-331-3p, hsa-miR-335-5p, hsa-miR-339-5p,
hsa-miR-340-3p, hsa-miR-34a-5p, hsa-miR-3606-3p, hsa-miR-361-5p, hsa-miR-3613-3p, hsa-miR-3652, hsa-miR-367-5p, hsa-miR-3679-3p, hsa-miR-3686, hsa-miR-3688-5p, hsa-miR-3689a-3p, hsa-miR-3689b-3p, hsa-miR-3689c, hsa-miR-371a-5p, hsa-miR-371b-5p, hsa-miR-372-5p, hsa-miR-373-5p, hsa-miR-375-3p, hsa-miR-378a-3p, hsa-miR-378a-5p, hsa-miR-3913-5p, hsa-miR-3929, hsa-miR-3934-5p, hsa-miR-3943, hsa-miR-3974,
hsa-miR-409-3p, hsa-miR-4260, hsa-miR-4267, hsa-miR-4270, hsa-miR-4271, hsa-miR-4292, hsa-miR-4294, hsa-miR-4309, hsa-miR-432-5p, hsa-miR-4421, hsa-miR-4423-5p, hsa-miR-4430, hsa-miR-4432, hsa-miR-4433a-3p, hsa-miR-4433a-5p, hsa-miR-4441, hsa-miR-4444, hsa-miR-4450, hsa-miR-4457, hsa-miR-4463, hsa-miR-4469, hsa-miR-4478, hsa-miR-4499, hsa-miR-450a-1-3p, hsa-miR-450a-2-3p,
hsa-miR-451b, hsa-miR-4524b-3p, hsa-miR-4539, hsa-miR-4635, hsa-miR-4641, hsa-miR-4649-3p, hsa-miR-4652-3p, hsa-miR-4663, hsa-miR-4667-3p, hsa-miR-4667-5p, hsa-miR-4680-5p, hsa-miR-4684-5p, hsa-miR-4691-5p, hsa-miR-4696, hsa-miR-4700-5p, hsa-miR-4724-5p, hsa-miR-4725-3p, hsa-miR-4728-5p, hsa-miR-4732-5p, hsa-miR-4743-3p, hsa-miR-4747-5p, hsa-miR-4749-3p, hsa-miR-4768-3p, hsa-miR-485-5p, hsa-miR-5002-3p,
hsa-miR-503-5p, hsa-miR-504-3p, hsa-miR-505-5p, hsa-miR-5090, hsa-miR-513a-3p, hsa-miR-513b-5p, hsa-miR-513c-3p, hsa-miR-5193, hsa-miR-5196-3p, hsa-miR-5196-5p, hsa-miR-524-3p, hsa-miR-525-3p, hsa-miR-541-5p, hsa-miR-548aj-5p, hsa-miR-548aw, hsa-miR-548c-3p, hsa-miR-548f-5p, hsa-miR-548g-5p, hsa-miR-548u, hsa-miR-548x-5p, hsa-miR-5572, hsa-miR-5699-3p, hsa-miR-582-3p, hsa-miR-582-5p, hsa-miR-590-3p,
hsa-miR-593-3p, hsa-miR-597-3p, hsa-miR-598-5p, hsa-miR-603, hsa-miR-610, hsa-miR-615-3p, hsa-miR-616-5p, hsa-miR-624-3p, hsa-miR-625-5p, hsa-miR-640, hsa-miR-6501-3p, hsa-miR-6501-5p, hsa-miR-6513-5p, hsa-miR-6514-5p, hsa-miR-663a, hsa-miR-665, hsa-miR-6732-3p, hsa-miR-6754-5p, hsa-miR-6763-5p, hsa-miR-6765-5p, hsa-miR-6769a-3p, hsa-miR-6775-5p, hsa-miR-6779-5p, hsa-miR-6780a-5p, hsa-miR-6780b-5p,
hsa-miR-6785-5p, hsa-miR-6787-5p, hsa-miR-6788-5p, hsa-miR-6790-3p, hsa-miR-6791-5p, hsa-miR-6792-3p, hsa-miR-6793-3p, hsa-miR-6795-3p, hsa-miR-6795-5p, hsa-miR-6799-3p, hsa-miR-6799-5p, hsa-miR-6803-3p, hsa-miR-6810-5p, hsa-miR-6818-3p, hsa-miR-6818-5p, hsa-miR-6821-3p, hsa-miR-6825-5p, hsa-miR-6826-3p, hsa-miR-6827-3p, hsa-miR-6832-5p, hsa-miR-6852-5p, hsa-miR-6857-5p, hsa-miR-6865-3p, hsa-miR-6883-5p, hsa-miR-6884-5p,
hsa-miR-6887-3p, hsa-miR-6887-5p, hsa-miR-6895-3p, hsa-miR-7106-3p, hsa-miR-7106-5p, hsa-miR-7112-5p, hsa-miR-7113-3p, hsa-miR-7155-3p, hsa-miR-7158-3p, hsa-miR-7160-5p, hsa-miR-7161-5p, hsa-miR-744-3p, hsa-miR-744-5p, hsa-miR-7515, hsa-miR-764, hsa-miR-7702, hsa-miR-7845-5p, hsa-miR-7976, hsa-miR-8087, hsa-miR-8088, hsa-miR-8089, hsa-miR-8485, hsa-miR-874-3p, hsa-miR-885-3p, hsa-miR-887-5p,
hsa-miR-891a-3p, hsa-miR-92a-3p, hsa-miR-93-5p, hsa-miR-939-5p
